# Tissue expression cluster 53: Liver - Plasma proteins

Organism: Homo sapiens
Source: Human Protein Atlas

Genes (51):
- APOC4 (apolipoprotein C4)
- SPRYD4 (SPRY domain containing 4)
- BDH1 (3-hydroxybutyrate dehydrogenase 1)
- C1S (complement C1s)
- PRAMEF10 (PRAME family member 10)
- STEAP3 (STEAP3 metalloreductase)
- SAA4 (serum amyloid A4, constitutive)
- UGT2B10 (UDP glucuronosyltransferase family 2 member B10)
- FGA (fibrinogen alpha chain)
- SEC14L4 (SEC14 like lipid binding 4)
- ORM2 (orosomucoid 2)
- CCL16 (C-C motif chemokine ligand 16)
- FCN2 (ficolin 2)
- NR1I3 (nuclear receptor subfamily 1 group I member 3)
- GCDH (glutaryl-CoA dehydrogenase)
- HP (haptoglobin)
- CYP4F3 (cytochrome P450 family 4 subfamily F member 3)
- PLGLB2 (plasminogen like B2)
- FGB (fibrinogen beta chain)
- FGG (fibrinogen gamma chain)
- F2 (coagulation factor II, thrombin)
- SLC22A25 (solute carrier family 22 member 25)
- CPN1 (carboxypeptidase N subunit 1)
- F7 (coagulation factor VII)
- CYP8B1 (cytochrome P450 family 8 subfamily B member 1)
- VTN (vitronectin)
- SERPINA10 (serpin family A member 10)
- APOC1 (apolipoprotein C1)
- HPX (hemopexin)
- APCS (amyloid P component, serum)
- SLC22A1 (solute carrier family 22 member 1)
- GDF2 (growth differentiation factor 2)
- APOC3 (apolipoprotein C3)
- HPR (haptoglobin-related protein)
- UROC1 (urocanate hydratase 1)
- TTC36 (tetratricopeptide repeat domain 36)
- ITIH4 (inter-alpha-trypsin inhibitor heavy chain 4)
- INHBE (inhibin subunit beta E)
- DHODH (dihydroorotate dehydrogenase (quinone))
- SERPINA1 (serpin family A member 1)
- CA5A (carbonic anhydrase 5A)
- ASGR2 (asialoglycoprotein receptor 2)
- PLGLB1 (plasminogen like B1)
- CYP2A7 (cytochrome P450 family 2 subfamily A member 7)
- APOA1 (apolipoprotein A1)
- SLC22A7 (solute carrier family 22 member 7)
- RBP4 (retinol binding protein 4)
- C8A (complement C8 alpha chain)
- RDH16 (retinol dehydrogenase 16)
- C4BPB (complement component 4 binding protein beta)
- TFR2 (transferrin receptor 2)
